Disease: Congenital Hydrocephalus 5
Species: Homo sapiens
Database: Rat Genome Database disease ontology annotations
Identifier: DOID:9002758
Synonyms: HYC5
Parent terms: is a congenital hydrocephalus
Evidence codes: IAGP association of genotype and phenotype

Genes annotated directly (1):
- SMARCC1 (SWI/SNF related BAF chromatin remodeling complex subunit C1): IAGP from ClinVar; IAGP from ClinVar PMID:25741868 | susceptibility, IAGP from OMIM
